# pantothenate:sodium symporter activity

Organism: Mus musculus
Source: Gene Ontology annotations
Aspect: molecular function
Evidence codes: IMP mutant phenotype

Enables the transfer of a solute or solutes from one side of a membrane to the other according to the reaction: pantothenate(out) + Na+(out) = pantothenate(in) + Na+(in).

Genes annotated directly (1):
- Slc5a6 (solute carrier family 5 (sodium-dependent vitamin transporter), member 6): enables, IMP (occurs in plasma membrane) PMID:23104561

Identifier: GO:0015498
Parent terms: is a modified amino acid transmembrane transporter activity; is a monocarboxylate:sodium symporter activity
